# SRCR domain

Organism: Homo sapiens
Source: Harmonizome dataset InterPro Predicted Protein Domain Annotations
Set type: protein domain
Association: protein-protein domain associations by sequence similarity to domain signatures
Measurement: association by computational motif search

Genes (25):
- CD163 (CD163 molecule)
- CD163L1 (CD163 molecule like 1)
- CD5 (CD5 molecule)
- CD5L (CD5 molecule like)
- CD6 (CD6 molecule)
- CFI (complement factor I)
- DMBT1 (deleted in malignant brain tumors 1)
- HHIPL1 (HHIP like 1)
- LGALS3BP (galectin 3 binding protein)
- LOXL2 (lysyl oxidase like 2)
- LOXL3 (lysyl oxidase like 3)
- LOXL4 (lysyl oxidase like 4)
- MARCO (macrophage receptor with collagenous structure)
- MSR1 (macrophage scavenger receptor 1)
- PGBD1 (piggyBac transposable element derived 1)
- PRSS12 (serine protease 12)
- SCARA5 (scavenger receptor class A member 5)
- SSC4D (scavenger receptor cysteine rich family member with 4 domains)
- SSC5D (scavenger receptor cysteine rich family member with 5 domains)
- TMPRSS13 (transmembrane serine protease 13)
- TMPRSS15 (transmembrane serine protease 15)
- TMPRSS2 (transmembrane serine protease 2)
- TMPRSS3 (transmembrane serine protease 3)
- TMPRSS4 (transmembrane serine protease 4)
- TMPRSS5 (transmembrane serine protease 5)

Link: https://www.ebi.ac.uk/interpro/entry/IPR001190
